Organism: Homo sapiens
Source: KEA3, PhosD.All library
Content: substrates predicted by PhosD

Predicted substrates (1547):
ABI1, ABI3, ABI3BP, ABL1, ABL2, ABLIM1, ACIN1, ACLY, ACTN1, ACTN4, ACVR1B, ACVR2A, AGAP2, AHNAK, AHR, AHRR, AIRE, AJUBA, AKAP1, AKAP13, AKAP17A, AKAP8, AKT1, AKT2, ALK,
ALX4, ALYREF, ANK3, ANKFY1, ANKLE2, ANKRD28, ANKRD44, ANKRD52, ANKZF1, AP2A1, AP2A2, AP2B1, AP3B1, AP3D1, APBB1, APC, APC2, APPL1, AR, ARAF, ARHGAP10, ARHGAP17, ARHGAP24, ARHGAP26, ARHGAP32,
ARHGAP5, ARHGAP8, ARHGDIA, ARHGEF11, ARHGEF15, ARHGEF2, ARHGEF6, ARHGEF7, ARID1A, ARIH2, ARMC6, ARMC8, ARMCX2, ARNT, ARNT2, ARPC1B, ARRB1, ARRB2, ASAP1, ASAP2, ASAP3, ASB14, ASB15, ASB16, ASB17,
ASB2, ASB9, ASH1L, ASH2L, ASPM, ATF2, ATG7, ATM, ATR, ATXN10, ATXN7, AURKA, AURKB, AURKC, AXIN1, AXIN2, BACH1, BAIAP2, BARD1, BAZ1A, BAZ1B, BCAR1, BCAR3, BCAS3, BCL10,
BCL11A, BCL11B, BCL3, BCL6, BCORL1, BCR, BHLHA15, BHLHE41, BIRC2, BIRC3, BIRC6, BIRC7, BLM, BLVRA, BMI1, BMPR2, BMX, BOC, BPTF, BRAF, BRAP, BRCA1, BRD1, BSG, BTK,
BTN1A1, BTRC, BUB1, BUB1B, BUB3, CABP1, CACNB2, CALML5, CALU, CAMK1, CAMK1D, CAMK2A, CAMK2D, CAMK2G, CAMK4, CAMKK2, CAND1, CAND2, CAPN1, CARD16, CARD17P, CASP1, CASP10, CASP14, CASP3,
CASP4, CASP5, CASP6, CASP7, CASP8, CASP9, CASS4, CBFA2T2, CBFA2T3, CBL, CBLB, CBLC, CBLL1, CBR1, CCAR1, CCDC33, CD2AP, CD4, CD79A, CD8A, CDC20, CDC40, CDC42BPA, CDC5L, CDC6,
CDK1, CDK11A, CDK11B, CDK12, CDK16, CDK2, CDK20, CDK4, CDK5, CDK6, CDK7, CDK8, CDK9, CDKN2A, CDON, CEACAM1, CELF2, CELF3, CENPA, CEP350, CERT1, CETN1, CFLAR, CHAF1B, CHD3,
CHD4, CHD7, CHD8, CHD9, CHEK1, CHEK2, CHFR, CHUK, CIB1, CIC, CIP2A, CIRBP, CKAP5, CLIP1, CLIP2, CLK1, CLK2, CLTC, CLTCL1, CMIP, CNKSR1, CNKSR2, CNTFR, COP1, COPB2,
COPG1, COPS2, COPS3, COPS4, CORO1A, CORO1C, CPNE1, CPNE4, CRK, CRKL, CSE1L, CSK, CSNK1A1, CSNK1D, CSNK1E, CSNK1G2, CSNK2A1, CSRP3, CTBP1, CTBP2, CTCF, CTCFL, CTNNB1, CTNNBL1, CTNND1,
CTNND2, CTTN, CTTNBP2, CUL1, CUL2, CUL3, CUL4A, CUL4B, CUL5, CUX1, CWC22, CXXC5, CYLD, DAB1, DAB2, DAPK3, DAXX, DCAF1, DCAF5, DCAF7, DCTN1, DCUN1D1, DDB1, DDB2, DDX1,
DDX17, DDX18, DDX20, DDX21, DDX24, DDX27, DDX39B, DDX3X, DDX3Y, DDX4, DDX41, DDX5, DDX50, DDX54, DDX6, DEAF1, DECR1, DEDD, DGKH, DHRS2, DHX15, DHX30, DHX36, DHX8, DHX9,
DICER1, DIDO1, DLG1, DLG2, DLG3, DLG4, DLG5, DMAP1, DMPK, DMWD, DNAAF5, DNM1, DNM2, DNMT1, DNMT3A, DNMT3B, DOCK1, DOCK3, DOCK4, DOCK9, DOK1, DOK4, DPF2, DTX1, DUSP15,
DVL1, DVL2, DVL3, DYRK1A, DYRK1B, E2F1, E2F4, E2F5, EBI3, ECT2, EDC4, EED, EEF2, EEF2K, EFS, EFTUD2, EGFR, EGLN1, EGR1, EGR2, EHMT1, EHMT2, EIF3A, EIF3E, EIF3I,
EIF4A1, EIF4A3, EIF4B, EIF4G1, EIF4G3, ELAVL1, ELK1, ELK3, ELK4, EP400, EPAS1, EPB41, EPB41L3, EPB41L5, EPHA2, EPHA3, EPHB2, EPHB3, EPS15, EPS8, ERBB2, ERBB3, ERBB4, ERBIN, ERCC6,
ERCC6L, ERG, ESR1, ESR2, ESRRA, ETS1, EWSR1, EXOSC1, EXOSC4, EXOSC5, EXOSC6, EXOSC7, EXOSC8, EZH2, EZR, F3, FADD, FANCL, FAS, FASN, FBLIM1, FBXW11, FBXW4, FBXW7, FBXW8,
FCGR2B, FCGR2C, FER, FERMT2, FGD1, FGFR1, FGR, FHL1, FHL2, FHL3, FLI1, FLNA, FLNB, FLNC, FLRT3, FLT1, FMNL1, FMNL2, FMR1, FN1, FOXC1, FOXG1, FOXH1, FOXL2, FOXO1,
FOXO3, FOXO4, FOXP1, FOXP2, FRS2, FRYL, FUBP1, FUS, FXR1, FXR2, FYN, G3BP1, G3BP2, GAB1, GAB2, GAN, GAPDH, GATA4, GATAD2A, GATAD2B, GCN1, GEMIN5, GFI1, GHR, GIT1,
GIT2, GLIS2, GLUD1, GLYR1, GNA12, GNA13, GNAI1, GNAI2, GNAI3, GNAZ, GNB1, GNB2, GNB4, GOPC, GORASP1, GPRASP2, GPS1, GRAP2, GRB10, GRB2, GRIP1, GRK2, GRK3, GRK5, GRK6,
GRWD1, GSK3A, GSK3B, GTF2H1, H1-1, H1-2, H2AC1, H2AC20, H2AC4, H2AC7, H2AX, H2AZ1, H2BC10, H2BC26, H2BC3, H3-3A, H3-4, H3C1, H3C13, H4C16, HAND1, HAND2, HCK, HCLS1, HDAC6,
HEATR1, HECW2, HGS, HHEX, HIC1, HIF1A, HIPK1, HIPK2, HIPK4, HMG20B, HMGB1, HNF1A, HNF1B, HNF4A, HNRNPA0, HNRNPA1, HNRNPA1L2, HNRNPA2B1, HNRNPA3, HNRNPAB, HNRNPC, HNRNPD, HNRNPF, HNRNPH1, HNRNPH2,
HNRNPK, HNRNPL, HNRNPLL, HNRNPM, HNRNPR, HNRNPU, HOMER3, HOXA10, HOXA11, HOXA3, HOXA5, HOXC11, HOXC4, HOXD4, HPCAL1, HSD11B2, HSF1, HSF2, HSP90AA1, HSP90AB1, HSP90B1, HSPBP1, HTRA2, HTT, HUNK,
HUWE1, ICAM1, ID4, IFNAR1, IFRD1, IGF1R, IGF2BP1, IGF2BP2, IGF2BP3, IGSF8, IKBKB, IKBKE, IKZF1, IKZF2, IKZF4, IL2RB, ILK, ING1, ING4, ING5, INPP5D, INPPL1, INSR, IPO4, IPO9,
IQGAP1, IRF1, IRF2, IRF3, IRF4, IRF5, IRF7, IRS1, IRS2, IRS4, ISL1, ITCH, ITGB4, ITK, ITSN1, ITSN2, IVNS1ABP, JADE1, JAK1, JAK2, JUP, KANK1, KANK2, KARS1, KAT6A,
KAT7, KCMF1, KCNA2, KCND2, KCNIP2, KCNIP3, KCNJ12, KCNJ2, KCTD1, KCTD17, KCTD5, KDM1A, KDM2A, KDM2B, KDM4A, KDM4B, KDM4C, KDM5A, KDM5B, KDM5C, KDR, KHDRBS1, KHDRBS2, KHDRBS3, KIF11,
KIF15, KIF1A, KIF1B, KIF22, KIF23, KIF2C, KIFC1, KIT, KLF1, KLF12, KLF3, KLF4, KLF5, KLHL15, KLHL21, KLHL22, KLHL9, KMT2A, KMT2B, KMT2D, KPNA1, KPNA3, KPNA4, KPNB1, KSR1,
KSR2, L1CAM, LARP1, LATS1, LATS2, LCK, LCOR, LCP1, LDHB, LDHC, LEF1, LEMD3, LGALS3BP, LIG3, LIG4, LIMK1, LIMK2, LIMS1, LIMS2, LIN28B, LMO4, LONP1, LPCAT1, LPP, LPXN,
LRCH1, LRRK1, LRRK2, LRSAM1, LRWD1, LTK, LYN, LZTR1, MACROH2A1, MAGED1, MAGI1, MAGI2, MAP2K1, MAP2K2, MAP2K3, MAP2K4, MAP2K5, MAP2K6, MAP3K1, MAP3K11, MAP3K2, MAP3K20, MAP3K3, MAP3K4, MAP3K5,
MAP3K7, MAP3K8, MAP4K1, MAP4K4, MAP4K5, MAPK1, MAPK10, MAPK11, MAPK12, MAPK14, MAPK15, MAPK3, MAPK4, MAPK6, MAPK7, MAPK8, MAPK8IP3, MAPK9, MAPKAPK2, MAPKAPK5, MAPRE1, MAPRE2, MAPRE3, MARCHF1, MARK2,
MARK4, MATK, MATR3, MAX, MBD1, MBNL1, MCM2, MCM3AP, MCM7, MCRS1, MDC1, MDM4, MECOM, MED16, MELK, MEOX1, MET, MGA, MICAL1, MID1, MIDEAS, MITF, MKI67, MKNK2, MKRN3,
MLH1, MLLT10, MMS19, MNAT1, MNT, MOS, MPHOSPH8, MRPS9, MSX2, MTA1, MTA2, MTA3, MTF2, MTHFD1L, MTMR4, MTOR, MTREX, MXD1, MXD4, MYBBP1A, MYBL2, MYBPC2, MYC, MYCL, MYCN,
MYD88, MYF6, MYH9, MYL12A, MYL6, MYL6B, MYLK, MYLK2, MYNN, MYO7A, MYO9B, MYOD1, MYOG, MYOT, N4BP2, NACC2, NBN, NCBP1, NCK1, NCK2, NCKIPSD, NCOA1, NCOA2, NCOA3, NCOR1,
NCOR2, NECAB2, NEDD4L, NEDD9, NEFL, NEK2, NEK9, NEUROD2, NEUROG1, NF1, NF2, NFASC, NFATC2, NFATC3, NFIB, NFIC, NFKB1, NFKB2, NFKBIA, NFKBIE, NFYC, NHERF1, NHERF2, NIN, NINL,
NKX2-1, NLK, NLRC4, NLRP1, NMI, NOC2L, NOC4L, NOD1, NOD2, NONO, NOS1, NOTCH1, NOTCH4, NOVA1, NOXA1, NPHP1, NR0B1, NR0B2, NR1H2, NR1H4, NR1I2, NR2C1, NR2C2, NR2F1, NR2F2,
NR2F6, NR3C1, NR4A1, NR5A1, NR5A2, NRG1, NSD1, NSD2, NSD3, NTRK1, NUAK1, NUCB1, NUCLEOLIN, NUMB, NUP153, NUP214, NXF1, NXPE4, OSBP2, OSBPL6, OTUB1, OTUD1, OTUD4, OTUD5, PA2G4,
PABPC1, PABPN1, PACSIN1, PAK1, PAK1IP1, PAK2, PAK3, PAK4, PAK6, PALS2, PAN2, PARD3, PARD3B, PARP10, PARVA, PARVB, PARVG, PASK, PATJ, PAX3, PAX5, PAX6, PAX7, PAX8, PBK,
PBX1, PCBP1, PCBP2, PCBP4, PCGF2, PCGF6, PCLO, PDCD4, PDCD6, PDGFRA, PDGFRB, PDK1, PDLIM1, PDLIM7, PDPK1, PEAK1, PECAM1, PGM1, PGR, PHB1, PHB2, PHF1, PHF20, PHF20L1, PHF8,
PHLDB2, PHOX2A, PIAS3, PIAS4, PICK1, PIK3C2A, PIK3C2B, PIK3CA, PIK3CB, PIK3CD, PIK3R1, PIK3R2, PIK3R3, PIM1, PJA1, PKMYT1, PKN1, PKP1, PKP2, PLA2G4A, PLA2G4B, PLAG1, PLAGL1, PLCG1, PLD1,
PLEC, PLEKHA5, PLEKHF2, PLK1, PLK3, PLRG1, PML, PMS1, POLDIP3, POLR2G, POLR2L, POT1, POU2F1, POU2F2, POU3F2, POU3F3, POU4F2, POU5F1, PPARD, PPARG, PPARGC1A, PPIE, PPP1R10, PPP1R12A, PPP1R12B,
PPP1R12C, PPP1R13L, PPP1R8, PPP1R9B, PPP2R1A, PPP2R1B, PPP2R2A, PPP2R2B, PPP2R2C, PPP2R2D, PPP2R3A, PPP2R3B, PPP2R5A, PPP2R5C, PPP2R5D, PPP2R5E, PRDM14, PRDM16, PRDM2, PRDM4, PRDM6, PRICKLE3, PRKAA1, PRKACA, PRKACB,
PRKACG, PRKCA, PRKCB, PRKCD, PRKCE, PRKCG, PRKCI, PRKCZ, PRKDC, PRKG1, PRKG2, PRMT2, PRMT3, PROP1, PROX1, PRP4K, PRPF19, PRPF4, PRPH, PRRX1, PRRX2, PRX, PSMD10, PSMD11, PSMD2,
PSPC1, PTBP1, PTK2, PTK2B, PTK7, PTPN11, PTPN13, PTPN14, PTPN4, PTPN6, PTPRB, PTPRF, PTPRG, PTPRJ, PTPRK, PTPRM, PTPRO, PTPRT, PTPRU, PTPRZ1, PUF60, PUM2, PXN, PYCARD, PYGO1,
PYGO2, QKI, RAB11FIP5, RABGEF1, RACGAP1, RACK1, RAD23A, RAD23B, RAF1, RAG1, RALGDS, RALY, RANBP2, RANBP3, RANBP9, RAPGEF2, RARA, RARG, RASA1, RASGRF1, RASGRP3, RASSF1, RAVER1, RBBP4, RBBP5,
RBBP6, RBBP7, RBCK1, RBFOX2, RBM10, RBM11, RBM14, RBM22, RBM23, RBM28, RBM39, RBM4, RBM41, RBM42, RBM48, RBM7, RBM8A, RBMS1, RBMX, RBMY1F, RBPJ, RBX1, RCHY1, RCOR1, RCVRN,
RDX, RECQL5, REL, RELA, RELB, REPS1, RERE, REST, RET, RFX4, RFXANK, RGPD4, RGS10, RGS13, RGS14, RGS19, RGS20, RGS3, RGS7, RHOT1, RHOT2, RICTOR, RIF1, RIGI, RIN3,
RING1, RIOK1, RIOK2, RIPK1, RIPK2, RIPK3, RLIM, RNF111, RNF126, RNF14, RNF149, RNF185, RNF19A, RNF2, RNF20, RNF31, RNF5, RNGTT, RNPS1, ROCK1, ROCK2, RORA, RORC, RPA1, RPA2,
RPA3, RPL23A, RPL8, RPS11, RPS16, RPS2, RPS23, RPS24, RPS3, RPS6KA1, RPS6KA2, RPS6KA3, RPS6KA4, RPS6KA5, RPS6KB2, RREB1, RRP12, RUNX1, RUNX1T1, RUNX2, RUNX3, RXRA, RYK, RYR1, RYR2,
S100A1, S100A4, S100A7, S100A8, S100A9, S100B, SAFB, SAFB2, SALL1, SATB1, SCAF11, SCRIB, SCYL2, SDCBP, SDF4, SETD1A, SETD1B, SETD2, SETD3, SETD7, SETDB1, SF1, SF3A2, SF3B1, SF3B2,
SF3B3, SFPQ, SGK1, SGK3, SGSM3, SH2B3, SH2D2A, SH2D4A, SH3BP1, SH3GL1, SH3GL3, SH3GLB1, SH3GLB2, SH3KBP1, SH3PXD2A, SH3YL1, SHANK1, SHANK2, SHANK3, SHB, SHC1, SIGLEC10, SIK1, SIX3, SKIC8,
SKP1, SLAMF1, SLC25A12, SLC4A1AP, SLMAP, SLX4, SMAD1, SMAD2, SMAD3, SMAD4, SMAD5, SMAD6, SMAD7, SMARCA1, SMARCA2, SMARCA4, SMARCA5, SMARCAD1, SMARCC1, SMARCC2, SMARCD1, SMARCD3, SMARCE1, SMG1, SMURF1,
SMURF2, SMYD3, SNAI1, SNAP23, SNAP25, SNIP1, SNRK, SNRNP200, SNRNP35, SNRNP40, SNRNP70, SNRPA, SNTA1, SNTB1, SNX17, SOCS1, SORBS2, SORBS3, SORL1, SOS1, SOS2, SOX10, SOX17, SOX2, SOX6,
SOX9, SP1, SP2, SP3, SPAG9, SPECC1, SPEN, SPOP, SPTAN1, SPTB, SPTBN1, SQSTM1, SRC, SREBF1, SREBF2, SREK1, SRGAP2, SRPK1, SRPK2, SRPK3, SRSF1, SRSF10, SRSF11, SRSF2, SRSF3,
SRSF4, SRSF5, SRSF6, SRSF7, SRSF9, SSRP1, STAG2, STAT1, STAT3, STAT5A, STAT5B, STK11, STK16, STK24, STK25, STK26, STK3, STK38, STK38L, STK39, STK4, STRAP, STRN, STRN3, STRN4,
STUB1, STX1A, SUPT16H, SUPT3H, SUV39H1, SUV39H2, SUZ12, SYK, SYNCRIP, SYNPO2, SYT1, TAB2, TAF15, TAF2, TAF5L, TAF9, TAF9B, TAL1, TARDBP, TAX1BP3, TBC1D9B, TBCB, TBK1, TBL1X, TBL1XR1,
TBL2, TBP, TCF12, TCF20, TCF3, TCF4, TCF7, TCF7L1, TCF7L2, TDP2, TDRD3, TDRD9, TERF1, TERF2IP, TFAM, TFAP4, TFE3, TGFB1I1, TGFBR1, TGFBR2, TGIF1, TGIF2, TGM2, THAP11, THRA,
THRB, TJP1, TLE1, TLE2, TLK1, TLK2, TLN1, TNFRSF1A, TNIK, TNK2, TNPO3, TNRC6B, TNS3, TOLLIP, TOP2A, TOP2B, TOPORS, TOX4, TP53, TP53BP2, TP63, TP73, TRA2A, TRA2B, TRADD,
TRAF2, TRAF3, TRAF5, TRAF6, TRAFD1, TRIB1, TRIB3, TRIM13, TRIM16, TRIM21, TRIM24, TRIM25, TRIM27, TRIM28, TRIM29, TRIM32, TRIM33, TRIM39, TRIM46, TRIM55, TRIM59, TRIM62, TRIM68, TRIO, TRIOBP,
TRIP10, TRIP12, TRIP6, TRRAP, TSC2, TSSK6, TTN, TWIST1, U2AF1, U2AF2, U2SURP, UBA1, UBA5, UBAP2L, UBASH3A, UBASH3B, UBQLN4, UBR7, UBTF, UHRF1, UHRF2, UNC45A, UPF2, UPF3A, UPF3B,
USF1, USP19, USP20, USP39, USP45, USP49, USP9X, VASP, VAV1, VAV2, VAV3, VCAM1, VDR, VIM, VPS13D, VRK2, VRK3, VSIR, WAS, WASL, WDCP, WDR12, WDR18, WDR33, WDR36,
WDR5, WDR6, WDR77, WDR82, WDR83, WEE1, WIPI1, WIZ, WNK1, WRAP73, WT1, WWOX, WWP1, WWP2, XIAP, XPO1, XPO7, XRCC5, XRCC6, YBX1, YBX3, YY1, ZAP70, ZBP1, ZBTB1,
ZBTB16, ZBTB17, ZBTB18, ZBTB25, ZBTB3, ZBTB33, ZBTB48, ZC3H13, ZC3H7A, ZC3HAV1, ZCCHC10, ZCCHC14, ZCCHC8, ZDHHC17, ZEB1, ZEB2, ZFAND6, ZFPM2, ZFYVE9, ZHX1, ZHX2, ZHX3, ZMIZ1, ZMYND11, ZNF133,
ZNF217, ZNF219, ZNF282, ZNF329, ZNF33B, ZNF366, ZNF384, ZNF398, ZNF512B, ZNF558, ZNF566, ZNF568, ZNF579, ZNF652, ZNF71, ZNF746, ZNF8, ZNF823, ZNF827, ZNF83, ZRSR2, ZYX

Kinase: PAK1 (p21 (RAC1) activated kinase 1)
